negative regulation of calcium ion import across plasma membrane (GO:1905949)
Mus musculus, miEAA, GO Annotations indirect mature

microRNAs (17):
mmu-let-7b-5p mmu-miR-136-5p mmu-miR-140-5p mmu-miR-146a-5p mmu-miR-17-5p mmu-miR-181a-5p mmu-miR-190a-5p mmu-miR-19b-3p mmu-miR-203-3p mmu-miR-26a-5p mmu-miR-297a-5p mmu-miR-301b-3p mmu-miR-30e-5p mmu-miR-324-3p mmu-miR-340-5p mmu-miR-499-5p mmu-miR-9-5p
